Gene list: neoplasm of the skeletal system
Species: Homo sapiens
Database: Harmonizome dataset GWASdb SNP-Phenotype Associations
Description: A tumor (abnormal growth of tissue) of the skeleton. (Human Phenotype Ontology, HP_0010622)
Link: http://jjwanglab.org/gwasdb/gwasdb2/gwasdb2/go_trait/HP:0010622
Set type: phenotype
Association: gene-phenotype associations by manual GWAS curation
Measurement: genetic association by data aggregation from genome-wide association and other genetic association studies

Genes (12):
GRM4, ADAMTS6, ADAMTS17, TASOR2, ARHGEF10, CREB5, ZC3H3, KCNMA1, MTSS1, GPR149, TRAPPC9, RAD50
